Compound: PD226657
Species: Homo sapiens
Database: Probes & Drugs

Targets (6):
- RAB9A (RAB9A, member RAS oncogene family): biochemical pActivity 5.4
- RORC (RAR related orphan receptor C): biochemical pActivity 4.8
- PHKA2 (phosphorylase kinase regulatory subunit alpha 2): biochemical pActivity 4.55
- ALDH1A1 (aldehyde dehydrogenase 1 family member A1): biochemical pActivity 4.9
- NPC1 (NPC intracellular cholesterol transporter 1): biochemical pActivity 5.45
- FTL (ferritin light chain): biochemical pActivity 4.45
